Organism: Homo sapiens
Source: DisGeNET, curated associations
Class: Neoplastic Process

Associated genes (525):
TP53, MMP1, ZNF366, ERBB2, ESR1, DDIT3, EGF, EGFR, MMP2, PAEP, CXCL12, ARTN, HPSE, NAT2, ABL1, ACHE, ACTA2, ACVR1, ADAM10, ADAR, PARP1, AFP, JAG1, AHR, AKT1,
AKT2, ALDOA, ALK, NUDT2, BIRC2, BIRC5, APRT, AR, ARAF, AREG, ARF1, ARHGDIA, ATM, ATP7B, BAG1, BARD1, BAX, BCHE, CCND1, BCL2, BCL2A1, BMP2, BMP4, BMPR2, BRCA1,
BRCA2, C1QBP, CASP7, CASP8, CAT, CAV1, CCNE1, CCNH, CD40, CD74, CDA, CDH1, CDH2, CDH5, CDKN1B, CDKN2A, CENPF, CFL1, CHEK1, CLIC1, CNR2, COL7A1, COMT, CLDN4, CPT1A,
CRHR1, CSF1, CSF1R, CSF2, CSF3, CST6, CTNNB1, CYP1A1, CYP1B1, CYP2D6, CYP3A4, CYP17A1, CYP19A1, CYP24A1, DES, DHFR, NQO1, DIO3, DNMT1, DNMT3A, DNMT3B, DPYD, DSC3, E2F1, LPAR1,
EDNRB, EEF1B2, EEF2, EFNA1, ELK3, ENO1, EP300, EPHB4, EPOR, NR2F6, ERBB3, FBL, ESR2, ESRRA, ETS2, ETV4, MECOM, EZH2, F3, FABP7, FASN, EFEMP1, FGF3, FGF4, FGF10,
FGFR1, FGFR2, FHL2, FOXM1, FLNA, FLT1, FN1, FOS, MTOR, GDF10, GJA1, GNAI2, GPI, GPER1, GPX1, GPX2, GPX4, GRB7, GRIK2, CXCL2, CXCL3, GSTP1, GUCY1A2, GZMB, H1-2,
H2AX, HADHB, NRG1, HHEX, HIC1, HIF1A, HMMR, HMOX1, FOXA1, HNRNPK, HNRNPL, HOXB9, HOXD11, HP, HRAS, HRG, HES1, HSPA1B, HSP90AA1, IBSP, IFNB1, IFNG, IGBP1, IGF1, IGF1R,
IGFBP5, IGFBP7, IL1B, IL6, CXCL8, IL10, IDO1, EIF6, JAG2, JUN, KCNH1, KDR, KIT, KRAS, KRT5, KRT8, KRT14, KRT18, STMN1, LDHB, LEP, LEPR, LLGL2, LLGL1, LOXL2,
LSP1, MAL, MAN2C1, MDM2, MDM4, MEIS1, MAP3K1, MFGE8, MIF, CXCL9, MKI67, MME, MMP3, MMP9, MMP14, ABCC1, MST1, MT3, MTHFR, MTR, MYH9, PPP1R12B, NDUFS3, NFKBIA, NMBR,
NQO2, NOS2, NOS3, NOTCH1, NOTCH2, NOTCH3, NOTCH4, NRCAM, YBX1, ROR1, SLC67A1, SERPINB2, PAK1, PDE2A, PDGFA, PDPK1, PDZK1, PGR, ABCB1, PHB1, SERPINB5, PIK3CA, PIM1, PIN1, PLA2G4A,
MAP2K7, KLK10, PTEN, PTGS1, PTGS2, PTHLH, PTPRD, NECTIN2, RAD51, RAD51C, RAD51B, RAF1, RARA, RARB, RB1, RBM3, RECQL, RELA, RGS2, RPL23A, RPL31, RPLP2, RPS4X, RPS6, RPS6KB2,
RPS7, RPS8, RRAD, RXRB, CCL20, SFRP1, SFRP2, SFRP5, SHMT1, SIM1, SLC2A1, SLC2A2, SLC2A5, SLC5A5, SNAI2, SNAI1, SNCG, SOD2, SPP1, SRC, SREBF2, STAT3, STAT5A, AURKA, SULT1A1,
TBX3, ZEB1, TERT, TFAP2A, NR2F1, TFRC, TGM2, THBS1, ICAM5, TLE3, TNF, TOP2A, TP53BP1, TP53BP2, TP73, TXN, TYMS, UPK1B, UMPS, VDR, VEGFB, VEGFC, VIM, NSD2, WNT10B,
WT1, XRCC2, XRCC3, DAP3, CXCR4, DEK, TFPI2, CUL5, KMT2D, NCOA3, NRIP1, BAP1, H2BC4, BCAR3, RAD54L, PPM1D, ELP1, STC2, NCOA1, TNFSF10, PER3, SYNJ2, EIF2S2, PRC1, CLDN1,
SLC16A3, SLC28A1, EXO1, REPS2, ABCG2, THEMIS2, ADAMTS1, H6PD, APOBEC3B, AKAP12, NCOR1, TCL1B, ZNF432, STARD8, MRPL19, RB1CC1, ZEB2, ZC3H11A, LRRC37A, MED12, TANK, HNRNPR, APC2, TNIP1, TUBB3,
NDRG1, YAP1, GPNMB, FST, HOXB13, NCOA2, UBD, LAMTOR5, AGR2, SLCO1B1, LBX1, IL24, B4GAT1, UBE2C, DEPP1, BTN3A2, NISCH, CHEK2, ZNF365, DKK1, CCT5, KLHDC10, EPB41L3, JMJD6, VPS39,
SYNE1, COTL1, SIRT1, HEY1, HEY2, CADM1, SLC39A6, SETBP1, RIBC2, PHGDH, HEYL, PABPC1, CLUL1, RNF115, TOX3, DLL1, MRPS28, MRPL13, SETD2, ITSN2, FOXP3, MRPS7, ANGPTL4, LEF1, EVL,
MRPS23, WWOX, DLL4, RMND1, ELP3, FBXW7, TRERF1, PCDHGB6, CMC2, MRPS22, EMSY, GALNT16, ARRDC3, ZSWIM5, LGR6, TRMT11, RIC8A, FKBPL, MRPL9, FTO, DYNC2H1, PALB2, MED28, ADAM33, LIMD2,
SLC2A10, ATG10, BRIP1, L3MBTL3, TMEM25, RSPO3, H2BC12, CTU1, MACIR, RCCD1, ALKBH8, MTDH, ATP6AP1L, LDHAL6B, FOXQ1, LRRC3B, KLHDC7A, FLACC1, METTL6, SPATA18, PPARGC1B, UBLCP1, CD109, RALYL, TAFA4,
FGD5, NOP9, DTX3, NUDT17, APOBEC3A, NSUN6, RNF182, STXBP4, SNX32, H19, ANKRD34A, ZNF404, SLC10A6, CTU2, MALAT1, LINC00671, PLEKHD1, BCAR4, HAPLN4, MIR101-2, MIR10A, MIR10B, MIR126, MIR127, MIR132,
MIR141, MIR145, MIR146A, MIR152, MIR200B, MIR200C, MIR205, MIR206, MIR214, MIR221, MIR222, MIR24-2, MIR29A, MIR301A, MIR342, MIR345, LRRC37A2, MIR31HG, MIR429, MIR489, KANSL1-AS1, MNX1-AS1, NORAD, ZNF667-AS1, OCLN

Disease: Mammary Carcinoma, Human
UMLS: C4704874
